Epidermodysplasia Verruciformis
Homo sapiens, DisGeNET, all sources

UMLS: C0014522
Class: Neoplastic Process

Score 0.3 or more (5):
- TMC6 (transmembrane channel like 6)
- TMC8 (transmembrane channel like 8)
- RHOH (ras homolog family member H)
- IL7 (interleukin 7)
- CIB1 (calcium and integrin binding 1)

Score below 0.1, mostly text-mined (59):
- TP53 (tumor protein p53)
- SLC30A1 (solute carrier family 30 member 1)
- CDKN2A (cyclin dependent kinase inhibitor 2A)
- IGFALS (insulin like growth factor binding protein acid labile subunit)
- STT3A (STT3 oligosaccharyltransferase complex catalytic subunit A)
- SOD1 (superoxide dismutase 1)
- H3P10 (H3 histone pseudogene 10)
- ANGPT1 (angiopoietin 1)
- STS (steroid sulfatase)
- CD36 (CD36 molecule (CD36 blood group))
- CCR7 (C-C motif chemokine receptor 7)
- CRP (C-reactive protein)
- DYRK1A (dual specificity tyrosine phosphorylation regulated kinase 1A)
- ECM1 (extracellular matrix protein 1)
- ERBB2 (erb-b2 receptor tyrosine kinase 2)
- FCGR3A (Fc gamma receptor IIIa)
- FCGR3B (Fc gamma receptor IIIb)
- FLG (filaggrin)
- MTOR (mechanistic target of rapamycin kinase)
- GH1 (growth hormone 1)
- IL2 (interleukin 2)
- IL10 (interleukin 10)
- ITK (IL2 inducible T cell kinase)
- IVL (involucrin)
- LCK (LCK proto-oncogene, Src family tyrosine kinase)
- MAS1 (MAS1 proto-oncogene, G protein-coupled receptor)
- PPARG (peroxisome proliferator activated receptor gamma)
- PTEN (phosphatase and tensin homolog)
- PTGS2 (prostaglandin-endoperoxide synthase 2)
- RMRP (RNA component of mitochondrial RNA processing endoribonuclease)
- RPE65 (retinoid isomerohydrolase RPE65)
- SCD (stearoyl-CoA desaturase)
- SREBF1 (sterol regulatory element binding transcription factor 1)
- TM7SF2 (transmembrane 7 superfamily member 2)
- TNF (tumor necrosis factor)
- TTN (titin)
- UBE2B (ubiquitin conjugating enzyme E2 B)
- UVRAG (UV radiation resistance associated)
- VEGFA (vascular endothelial growth factor A)
- SLC30A2 (solute carrier family 30 member 2)
- TP63 (tumor protein p63)
- PDLIM7 (PDZ and LIM domain 7)
- RASGRP1 (RAS guanyl releasing protein 1)
- CKAP4 (cytoskeleton associated protein 4)
- CORO1A (coronin 1A)
- SDCBP2 (syndecan binding protein 2)
- PYCARD (PYD and CARD domain containing)
- CD274 (CD274 molecule)
- SLC39A4 (solute carrier family 39 member 4)
- TEX11 (testis expressed 11)
- SETD3 (SET domain containing 3, actin N3(tau)-histidine methyltransferase)
- SLC39A13 (solute carrier family 39 member 13)
- NLRP3 (NLR family pyrin domain containing 3)
- CLEC4C (C-type lectin domain family 4 member C)
- FOXK1 (forkhead box K1)
- MIR210 (microRNA 210)
- MIR214 (microRNA 214)
- MIR25 (microRNA 25)
- LINC02605 (long independently transcribed non-coding RNA 2605)
